Disease: immunodeficiency 17
Species: Rattus norvegicus
Database: Alliance of Genome Resources disease annotations
Description: A T cell deficiency characterized by partial T-cell lymphopenia with normal numbers of B and NK cells and highly variable clinical severity that has material basis in homozygous or compound heterozygous mutation in the CD3G gene on chromosome 11q23.3.
Identifier: DOID:0111973
Synonyms: CD3-gamma deficiency; CD3 Gamma Deficient; CD3G-RELATED CONDITION; COMBINED IMMUNODEFICIENCY DUE TO CD3GAMMA DEFICIENCY; IMD17; immunodeficiency 17, CD3 gamma deficient
Parent terms: is a autosomal recessive disease; is a T cell deficiency
Evidence codes: IEA electronic annotation

Associated genes (1):
- Cd3g (CD3 gamma subunit of T-cell receptor complex): implicated via orthology, IEA based on CD3G (Hsa)
